# RICH1/AMOT polarity complex, Flag-Rich1 precipitated (human)

Organism: Homo sapiens
Source: Enrichr library CORUM
Set type: subunits of a protein complex or assembly
Resource: http://mips.helmholtz-muenchen.de/genre/proj/corum/

Genes (9):
- AMOT (angiomotin)
- ARHGAP17 (Rho GTPase activating protein 17)
- CAPZA1 (capping actin protein of muscle Z-line subunit alpha 1)
- CAPZA2 (capping actin protein of muscle Z-line subunit alpha 2)
- CAPZB (capping actin protein of muscle Z-line subunit beta)
- CD2AP (CD2 associated protein)
- PALS1 (protein associated with LIN7 1, MAGUK p55 family member)
- PATJ (PATJ crumbs cell polarity complex component)
- SH3KBP1 (SH3 domain containing kinase binding protein 1)
